# NAIF1 (nuclear apoptosis inducing factor 1)

Organism: Homo sapiens
Source: ChEA3 tissue library, lung
Content: genes co-expressed with the factor in samples of this tissue

Co-expressed genes (300):
RETREG2, ELOCP33, NDUFA7, AC005176.2, E2F3P2, RP11-483G21.3, RP11-566K19.12, AIPL1, DAND5, PABIR3, EI24, RPL21P126, CHCHD5, LASP1NB, QPCTL, RPLP0P2, TRIM63, DDX51, DGKA, OAZ3, RABL2B, PRSS27, AC009302.2, AACS, HDAC6,
TMEM213, NT5DC3, INKA2, MRPL49P1, RP11-488C13.1, RP11-680E19.1, RP11-753C18.8, GCNA, SAC3D1, FEM1A, VPS33B, CMB9-22P13.1, ZNF660, RP11-176H8.3, TERF2, SLC13A1, H2AZP3, GNL2, LCTL, HTR7P1, IMP4, PMPCA, KDM2B, SIX3, HCAR1,
RTP1, SVOP, CDK19, ODAPH, R3HDM2P2, KRTAP9-6, SPIB, RP1-296G17.3, UEVLD, CBX4, ZNF611, KCNJ11, RP11-804M7.1, AP006285.1, AP006285.2, RPAIN, YPEL1, FITM2, PRAMEF33, DACT3, BCLAF3, PDCD6IPP2, ACP7, SAG, TRIM56,
AP4M1, RPL29P25, ASB11, ABCG5, AC074141.3, HAO2, GPRASP3, GINS4, KIAA0586, TMEM44, MTND4P30, ZNF724, KARS1P3, RP11-691N7.6, AL354828.2, DNAJC5B, NSUN3, AC025335.1, KLHL25, IHO1, RP11-6J24.3, OR4G11P, SLC22A7, AC008694.3, TNRC18P3,
C12orf43, TM9SF1, Z97634.3, AC110926.4, U40455.1, DUSP8P1, HNRNPA3P5, GSTA10P, CYP1D1P, VN1R87P, RP1-142F18.2, DUSP8P2, CDH7, PSMD10P2, DPPA5, AC016582.2, OR52E3P, SLC25A6P1, RP11-290L1.6, LLNLF-136C3.1, PROP1, TERF1P5, RPS23P6, PCDH8P1, RP11-198M15.1,
NF1P7, RBM20, MED15P6, RP11-191L9.5, REXO1L8P, RP13-104F24.3, RP11-390M11.1, GPR45, DDB2, PHAX, ZNF70, ZNF763, ACTR3BP6, AC019178.3, RP11-451M19.2, RPL32P3, ART3, SLC35G5, TGM6, TSEN54, NUGGC, AL353898.1, RP11-77H9.1, ALDH16A1, RP5-837O21.2,
RP11-54D18.2, C2orf15, SLC35D1, PCF11, TRUB2, CCDC62, THNSL1, RP11-333A23.2, TCEA2, DUX4L9, GABRA1, THAP12P6, COPS7B, NSMCE1, RP11-417L14.1, NLRP4, FAM86EP, RHOG, OLAH, GS1-309P15.4, IZUMO2, CHAF1B, TMEM252, RDH13, MAPK12,
ZNF8, CCL16, ZNF595, SPATA31D1, RP11-1223D19.5, LTB4R2, SH2D7, ZNF430, ARID3B, CLDN16, GARIN1B, GAPDHP52, MSS51, AGMAT, TMEM51, MAPKBP1, RPL21P131, PCDHB1, ZNF283, CCDC107, AC026369.1, ENPP7, GAL3ST1, S1PR3, CA14,
RIPPLY3, HAP1, RLIMP2, AC005752.10, POU4F2, KCNG1, MTBP, FRMPD1, CTD-2063L20.1, CIBAR1P2, AC073065.3, RP11-492M23.2, TRAM1L1, POU3F3, TTI2, MTF1, PLA2G2C, RP4-791K14.2, EBPL, RAB29, OAZ2, IAPP, RPL7L1, RNF157, CCDC179,
UCP3, MEIOSIN, FANCD2, ELOVL5, SPDYE7P, SPATA31A7, GRIK1, GPN2, ZNF674, RP11-586D19.1, SULT2A1, TSPAN10, FUT2, HSPA4L, ZNF286B, IRS1, TTPAL, PLEKHG7, AC092933.4, TEX11, AC022210.2, ZNF3, ZNF500, MESP2, TTF1,
RPL26P37, PACSIN3, TNNT2, RPL21P119, PANO1, CACNB3, CCDC74BP1, WFDC8, RPL23AP35, CH507-9B2.9, CDC42EP2, DYDC1, GCM1, VN1R1, EME1, TRAF6P1, NIFKP4, RP11-157G21.2, DAGLB, RAB42, HS3ST3A1, ZNRF1, ZNF347, TONSL, AC060834.2,
ZNF285, KB-1980E6.2, ZNF90P3, ZNF343, FMC1, ZNF616, ZNF689, CYP3A4, PLEKHJ1, HMGB1P39, MFAP1, LSM11, C5orf63, MICA, SPATS2, ZSCAN2, ACAN, ZCCHC9, PPIAL4G, GDF5-AS1, XPNPEP3, ZNF66, PURG, RPL30P14, ZNF554
